Disease: Charcot-Marie-Tooth disease type 4A
Species: Homo sapiens
Database: Alliance of Genome Resources disease annotations
Description: A Charcot-Marie-Tooth disease type 4 that has material basis in mutation in the gene encoding ganglioside-induced differentiation-associated protein-1 (GDAP1) on chromosome 8q21.
Identifier: DOID:0110185
Synonyms: Charcot-Marie-Tooth disease, demyelinating, autosomal recessive, type 4A; Charcot-Marie-Tooth disease, demyelinating, type 4A; Charcot-Marie-Tooth neuropathy type 4A; CMT4A
Parent terms: is a Charcot-Marie-Tooth disease type 4; is a autosomal recessive disease
Evidence codes: IAGP association of genotype and phenotype

Associated genes (1):
- GDAP1 (ganglioside induced differentiation associated protein 1): implicated, IAGP PMID:12499475; IAGP PMID:11743579; IAGP PMID:11743580; 1 more
